negative regulation of epidermal growth factor-activated receptor activity
Bos taurus, Gene Ontology annotations

Any process that stops, prevents, or reduces the frequency, rate or extent of EGF-activated receptor activity.

Identifier: GO:0007175
Synonyms: down regulation of epidermal growth factor receptor activity; down-regulation of epidermal growth factor receptor activity; downregulation of epidermal growth factor receptor activity; EGF receptor downregulation; negative regulation of EGF receptor activity; negative regulation of EGFR activity
Parent terms: is a negative regulation of epidermal growth factor receptor signaling pathway; is a negative regulation of protein tyrosine kinase activity; is a negative regulation of signaling receptor activity
Aspect: biological process
Evidence codes: ISS sequence or structural similarity

Genes annotated directly (3):
- SOCS4 (suppressor of cytokine signaling 4): involved in, ISS
- SOCS5 (suppressor of cytokine signaling 5): involved in, ISS
- ZGPAT (zinc finger CCCH-type and G-patch domain containing): involved in, ISS
